NONHSAG005868
Homo sapiens, miEAA, NPInter mature

microRNAs (4):
hsa-miR-5688, hsa-miR-494-3p, hsa-miR-431-5p, hsa-miR-495-3p
